Phenotype: toxin resistance: increased (part 2 of 6)
Species: Saccharomyces cerevisiae S288C
Database: Saccharomyces Genome Database phenotype annotations
Description: The level of resistance to toxins, poisonous compounds that are produced by cells or organisms.
Child terms with annotated genes: toxin resistance: increased (dermaseptin s3(1-16)-NH2) (22); toxin resistance: increased (Ala-Eth) (58); toxin resistance: increased (syringomycin E) (2)

Genes whose perturbation gives this phenotype, continued:
- ECM21: null, homozygous diploid, competitive growth, MUC7 12-mer RKSYKCLHKRCR; cationic antimicrobial peptide derived from human salivary mucin PMID:19596888; null, homozygous diploid, systematic mutation set, lactoferricin amino acids 1-11, a derivative of a human cati PMID:23208710
- RPA14: repressible, systematic mutation set, TDP-43; human RNA-binding protein that forms inclusions and aggregates in ALS disease models PMID:23104007
- DNM1: null, classical genetics, TDP-43; human RNA-binding protein that forms inclusions and aggregates in ALS disease models PMID:33647321
- IRE1: activation, classical genetics, Htt103Q; Huntingtin protein, exon1 containing 103 polyglutamine repeats PMID:19015277
- NOP12: null, homozygous diploid, systematic mutation set, K. lactis zymocin; killer eclipse assay; partial resistance PMID:18755837; null, homozygous diploid, systematic mutation set, cathelicidin KR20, a derivative of a human cationic antimicr PMID:23208710
- FKS1: conditional, systematic mutation set, permissive temperature (22°C) | Aβ42, increased resistance to the toxicity of Aβ42, a 42 AA aggregate prone proteolytic product of the hum PMID:32054832; null, systematic mutation set, Aβ42, increased resistance to the toxicity of Aβ42, a 42 AA aggregate prone proteolytic product of the hum PMID:32054832
- DPH1: unspecified, classical genetics, diptheria toxin PMID:3915773; null, classical genetics, ATP ribosylase domain of DT; phenotype consistent with defects in dipthamide formation PMID:23468660; null, classical genetics, diphtheria toxin (DT), fragment A, increased resistance to overexpressed diphtheria toxin, fragment A; resistance is less than that obs PMID:38002337; 3 more
- TFG2: conditional, systematic mutation set, permissive temperature (22°C) | Aβ42, increased resistance to the toxicity of Aβ42, a 42 AA aggregate prone proteolytic product of the hum PMID:32054832
- CPT1: null, systematic mutation set, Aβ42, increased resistance to the toxicity of Aβ42, a 42 AA aggregate prone proteolytic product of the hum PMID:32054832
- YOR199W: repressible, systematic mutation set, TDP-43; human RNA-binding protein that forms inclusions and aggregates in ALS disease models PMID:23104007
- AAG1: null, systematic mutation set, Aβ42, increased resistance to the toxicity of Aβ42, a 42 AA aggregate prone proteolytic product of the hum PMID:32054832
- DPH2: unspecified, classical genetics, diptheria toxin PMID:3915773; null, classical genetics, diphtheria toxin ADP-ribosylase domain, increased resistance to diphtheria toxin; single mutants C106S and C107S do not protect from DT PMID:38672486
- RAD57: conditional, systematic mutation set, permissive temperature (22°C) | Aβ42, increased resistance to the toxicity of Aβ42, a 42 AA aggregate prone proteolytic product of the hum PMID:32054832
- STB5: repressible, systematic mutation set, TDP-43; human RNA-binding protein that forms inclusions and aggregates in ALS disease models PMID:23104007
- KAP120: null, homozygous diploid, systematic mutation set, K. lactis zymocin; killer eclipse assay; full resistance PMID:18755837
- GFA1: conditional, systematic mutation set, permissive temperature (22°C) | Aβ42, increased resistance to the toxicity of Aβ42, a 42 AA aggregate prone proteolytic product of the hum PMID:32054832
- SIW14: null, systematic mutation set, TDP-43; human RNA-binding protein that forms inclusions and aggregates in ALS disease models PMID:23104007
- VPS71: conditional, systematic mutation set, permissive temperature (22°C) | Aβ42, increased resistance to the toxicity of Aβ42, a 42 AA aggregate prone proteolytic product of the hum PMID:32054832
- RGD1: null, homozygous diploid, systematic mutation set, MUC7 12-mer, a derivative of a human cationic antimicrobial  PMID:23208710
- SST2: conditional, systematic mutation set, permissive temperature (22°C) | Aβ42, increased resistance to the toxicity of Aβ42, a 42 AA aggregate prone proteolytic product of the hum PMID:32054832
- GEA1: null, homozygous diploid, systematic mutation set, lactoferricin amino acids 1-11, a derivative of a human cati PMID:23208710
- YOR012W: null, systematic mutation set, Aβ42, increased resistance to the toxicity of Aβ42, a 42 AA aggregate prone proteolytic product of the hum PMID:32054832
- LRP1: repressible, systematic mutation set, TDP-43; human RNA-binding protein that forms inclusions and aggregates in ALS disease models PMID:23104007
- UME6: null, systematic mutation set, Aβ42, increased resistance to the toxicity of Aβ42, a 42 AA aggregate prone proteolytic product of the hum PMID:32054832
- ZDS1: null, systematic mutation set, Aβ42, increased resistance to the toxicity of Aβ42, a 42 AA aggregate prone proteolytic product of the hum PMID:32054832
- MGT1: null, systematic mutation set, Htt103Q PMID:15806102
- ERV41: null, systematic mutation set, Aβ42, increased resistance to the toxicity of Aβ42, a 42 AA aggregate prone proteolytic product of the hum PMID:32054832
- RPL24A: null, homozygous diploid, systematic mutation set, K. lactis zymocin; killer eclipse assay; partial resistance PMID:18755837; null, systematic mutation set, Aβ42, increased resistance to the toxicity of Aβ42, a 42 AA aggregate prone proteolytic product of the hum PMID:32054832
- KRR1: conditional, systematic mutation set, permissive temperature (22°C) | Aβ42, increased resistance to the toxicity of Aβ42, a 42 AA aggregate prone proteolytic product of the hum PMID:32054832
- NCS2: null, homozygous diploid, systematic mutation set, K. lactis zymocin; killer eclipse assay; full resistance PMID:18755837
- UBA4: null, homozygous diploid, systematic mutation set, K. lactis zymocin; killer eclipse assay; full resistance PMID:18755837
- OAZ1: null, systematic mutation set, Aβ42, increased resistance to the toxicity of Aβ42, a 42 AA aggregate prone proteolytic product of the hum PMID:32054832
- BTN2: null, classical genetics, PAF26, de novo-designed antimicrobial hexapeptide; 64 uM PMID:21078184
- ARG2: null, classical genetics, PAF26, de novo-designed antimicrobial hexapeptide; 64 uM PMID:21078184
- MSN2: null, classical genetics, PAF26, de novo-designed antimicrobial hexapeptide; 64 uM PMID:21078184
- YOR309C: repressible, systematic mutation set, TDP-43; human RNA-binding protein that forms inclusions and aggregates in ALS disease models PMID:23104007
- LSM3 (U4/U6-U5 snRNP complex subunit LSM3): overexpression, systematic mutation set, α-synuclein, overexpression suppresses toxicity of α-syn PMID:28131822
- NHP6B: null, systematic mutation set, Htt103Q PMID:15806102
- ALG14: conditional, systematic mutation set, permissive temperature (22°C) | Aβ42, increased resistance to the toxicity of Aβ42, a 42 AA aggregate prone proteolytic product of the hum PMID:32054832
- YHC3: null, classical genetics, PAF26, de novo-designed antimicrobial hexapeptide; 64 uM PMID:21078184
- SLG1: null, systematic mutation set, Aβ42, increased resistance to the toxicity of Aβ42, a 42 AA aggregate prone proteolytic product of the hum PMID:32054832
- FMP27: null, systematic mutation set, Htt103Q PMID:15806102
- RIM1: null, systematic mutation set, Aβ42, increased resistance to the toxicity of Aβ42, a 42 AA aggregate prone proteolytic product of the hum PMID:32054832
- YLR123C: null, systematic mutation set, Aβ42, increased resistance to the toxicity of Aβ42, a 42 AA aggregate prone proteolytic product of the hum PMID:32054832
- PRP6: conditional, systematic mutation set, permissive temperature (22°C) | Aβ42, increased resistance to the toxicity of Aβ42, a 42 AA aggregate prone proteolytic product of the hum PMID:32054832
- MIS1: repressible, systematic mutation set, TDP-43; human RNA-binding protein that forms inclusions and aggregates in ALS disease models PMID:23104007
- FUM1: null, homozygous diploid, systematic mutation set, MUC7 12-mer, a derivative of a human cationic antimicrobial  PMID:23208710; null, homozygous diploid, systematic mutation set, lactoferricin amino acids 1-11, a derivative of a human cati PMID:23208710
- CTR3: null, classical genetics, Theobroma cacao pathogenesis-related protein 10 (TcPR-10) PMID:19061401
- UFD1: overexpression, classical genetics, Htt103Q; Huntingtin protein, exon1 containing 103 polyglutamine repeats PMID:19015277; conditional, systematic mutation set, permissive temperature (22°C) | Aβ42, increased resistance to the toxicity of Aβ42, a 42 AA aggregate prone proteolytic product of the hum PMID:32054832
- NDL1: null, systematic mutation set, Aβ42, increased resistance to the toxicity of Aβ42, a 42 AA aggregate prone proteolytic product of the hum PMID:32054832
- FPT1: null, homozygous diploid, systematic mutation set, lactoferricin amino acids 1-11, a derivative of a human cati PMID:23208710
- ELP6: null, homozygous diploid, systematic mutation set, K. lactis zymocin; killer eclipse assay; full resistance PMID:18755837
- IDH1: null, systematic mutation set, Aβ42, increased resistance to the toxicity of Aβ42, a 42 AA aggregate prone proteolytic product of the hum PMID:32054832
- ERB1 (ribosome biogenesis protein ERB1): conditional, systematic mutation set, permissive temperature (22°C) | Aβ42, increased resistance to the toxicity of Aβ42, a 42 AA aggregate prone proteolytic product of the hum PMID:32054832
- YBR277C: null, systematic mutation set, Aβ42, increased resistance to the toxicity of Aβ42, a 42 AA aggregate prone proteolytic product of the hum PMID:32054832
- CDC12: conditional, systematic mutation set, permissive temperature (22°C) | Aβ42, increased resistance to the toxicity of Aβ42, a 42 AA aggregate prone proteolytic product of the hum PMID:32054832
- SNF6: null, systematic mutation set, Aβ42, increased resistance to the toxicity of Aβ42, a 42 AA aggregate prone proteolytic product of the hum PMID:32054832
- YDL177C: null, systematic mutation set, Aβ42, increased resistance to the toxicity of Aβ42, a 42 AA aggregate prone proteolytic product of the hum PMID:32054832
- RLF2: conditional, systematic mutation set, permissive temperature (22°C) | Aβ42, increased resistance to the toxicity of Aβ42, a 42 AA aggregate prone proteolytic product of the hum PMID:32054832
- MGR3: null, systematic mutation set, Aβ42, increased resistance to the toxicity of Aβ42, a 42 AA aggregate prone proteolytic product of the hum PMID:32054832
- RPS7B: repressible, systematic mutation set, TDP-43; human RNA-binding protein that forms inclusions and aggregates in ALS disease models PMID:23104007
- RPS10B: repressible, systematic mutation set, TDP-43; human RNA-binding protein that forms inclusions and aggregates in ALS disease models PMID:23104007; null, systematic mutation set, Aβ42, increased resistance to the toxicity of Aβ42, a 42 AA aggregate prone proteolytic product of the hum PMID:32054832
- SNT1: null, systematic mutation set, Aβ42, increased resistance to the toxicity of Aβ42, a 42 AA aggregate prone proteolytic product of the hum PMID:32054832
- PTP2: overexpression, systematic mutation set, α-synuclein, overexpression suppresses toxicity of α-syn PMID:28131822
- NUF2: conditional, systematic mutation set, permissive temperature (22°C) | Aβ42, increased resistance to the toxicity of Aβ42, a 42 AA aggregate prone proteolytic product of the hum PMID:32054832
- IWR1: overexpression, systematic mutation set, α-synuclein, overexpression suppresses toxicity of α-syn PMID:28131822
- SAM35: conditional, systematic mutation set, permissive temperature (22°C) | Aβ42, increased resistance to the toxicity of Aβ42, a 42 AA aggregate prone proteolytic product of the hum PMID:32054832
- TEL2: conditional, systematic mutation set, permissive temperature (22°C) | Aβ42, increased resistance to the toxicity of Aβ42, a 42 AA aggregate prone proteolytic product of the hum PMID:32054832
- CTF8: conditional, systematic mutation set, permissive temperature (22°C) | Aβ42, increased resistance to the toxicity of Aβ42, a 42 AA aggregate prone proteolytic product of the hum PMID:32054832
- RIP1 (ubiquinol--cytochrome-c reductase catalytic subunit RIP1): null, classical genetics, resistance to human 43-kDa TAR DNA binding protein (TDP-43) implicated in amyotrophic lateral sclero PMID:21471218
- YJL175W: null, systematic mutation set, Aβ42, increased resistance to the toxicity of Aβ42, a 42 AA aggregate prone proteolytic product of the hum PMID:32054832
- YML083C: overexpression, systematic mutation set, α-synuclein, overexpression suppresses toxicity of α-syn PMID:28131822
- CYK3 (Cyk3p): null, systematic mutation set, Htt103Q PMID:15806102
- SLX9: conditional, systematic mutation set, permissive temperature (22°C) | Aβ42, increased resistance to the toxicity of Aβ42, a 42 AA aggregate prone proteolytic product of the hum PMID:32054832
- COS1: null, systematic mutation set, Aβ42, increased resistance to the toxicity of Aβ42, a 42 AA aggregate prone proteolytic product of the hum PMID:32054832
- RPS19B: repressible, systematic mutation set, TDP-43; human RNA-binding protein that forms inclusions and aggregates in ALS disease models PMID:23104007; null, systematic mutation set, Aβ42, increased resistance to the toxicity of Aβ42, a 42 AA aggregate prone proteolytic product of the hum PMID:32054832
- AFG1: null, systematic mutation set, Aβ42, increased resistance to the toxicity of Aβ42, a 42 AA aggregate prone proteolytic product of the hum PMID:32054832
- ATP17 (F1F0 ATP synthase subunit f): null, classical genetics, KM29 (2.5μM), significantly increased resistance to KM29, a small histatin 5-derived analog (YKRKFKRKY) of a human PMID:31843998
- DSE2 (Dse2p): null, classical genetics, 32 uM melittin or 64 uM PAF26 PMID:21078184
- SDS24: null, systematic mutation set, Aβ42, increased resistance to the toxicity of Aβ42, a 42 AA aggregate prone proteolytic product of the hum PMID:32054832
- VPS3: null, homozygous diploid, systematic mutation set, histatin 12-mer, a derivative of a human cationic antimicrob PMID:23208710
- YVH1: null, homozygous diploid, systematic mutation set, K. lactis zymocin; killer eclipse assay; full resistance PMID:18755837
- RSM23: repressible, systematic mutation set, TDP-43; human RNA-binding protein that forms inclusions and aggregates in ALS disease models PMID:23104007
- MRF1: repressible, systematic mutation set, TDP-43; human RNA-binding protein that forms inclusions and aggregates in ALS disease models PMID:23104007
- BUD6: conditional, systematic mutation set, permissive temperature (22°C) | Aβ42, increased resistance to the toxicity of Aβ42, a 42 AA aggregate prone proteolytic product of the hum PMID:32054832
- CDC23: conditional, systematic mutation set, permissive temperature (22°C) | Aβ42, increased resistance to the toxicity of Aβ42, a 42 AA aggregate prone proteolytic product of the hum PMID:32054832
- YPL229W: null, systematic mutation set, Aβ42, increased resistance to the toxicity of Aβ42, a 42 AA aggregate prone proteolytic product of the hum PMID:32054832
- AAT2: null, homozygous diploid, systematic mutation set, cathelicidin KR20, a derivative of a human cationic antimicr PMID:23208710
- PRP2: conditional, systematic mutation set, permissive temperature (22°C) | Aβ42, increased resistance to the toxicity of Aβ42, a 42 AA aggregate prone proteolytic product of the hum PMID:32054832
- ECL1: overexpression, systematic mutation set, α-synuclein, overexpression suppresses toxicity of α-syn PMID:28131822
- URA6: conditional, systematic mutation set, permissive temperature (22°C) | Aβ42, increased resistance to the toxicity of Aβ42, a 42 AA aggregate prone proteolytic product of the hum PMID:32054832
- NUP188 (Nup188p): conditional, systematic mutation set, permissive temperature (22°C) | Aβ42, increased resistance to the toxicity of Aβ42, a 42 AA aggregate prone proteolytic product of the hum PMID:32054832
- RDH54: null, systematic mutation set, Htt103Q PMID:15806102
- GRX4: null, homozygous diploid, systematic mutation set, MUC7 12-mer, a derivative of a human cationic antimicrobial  PMID:23208710; null, homozygous diploid, systematic mutation set, cathelicidin KR20, a derivative of a human cationic antimicr PMID:23208710; null, homozygous diploid, systematic mutation set, histatin 12-mer, a derivative of a human cationic antimicrob PMID:23208710; 2 more
- VPS9 (guanine nucleotide exchange factor VPS9): null, homozygous diploid, systematic mutation set, histatin 12-mer, a derivative of a human cationic antimicrob PMID:23208710
- RAD24 (Rad24p): null, homozygous diploid, systematic mutation set, MUC7 12-mer, a derivative of a human cationic antimicrobial  PMID:23208710; null, homozygous diploid, systematic mutation set, cathelicidin KR20, a derivative of a human cationic antimicr PMID:23208710
- RAP1: conditional, systematic mutation set, permissive temperature (22°C) | Aβ42, increased resistance to the toxicity of Aβ42, a 42 AA aggregate prone proteolytic product of the hum PMID:32054832
- RNA15: conditional, systematic mutation set, permissive temperature (22°C) | Aβ42, increased resistance to the toxicity of Aβ42, a 42 AA aggregate prone proteolytic product of the hum PMID:32054832
- RPL16A: null, systematic mutation set, TDP-43; human RNA-binding protein that forms inclusions and aggregates in ALS disease models PMID:23104007
- NOP16: null, classical genetics, PAF26, de novo-designed antimicrobial hexapeptide; 64 uM PMID:21078184
- SEC28: overexpression, systematic mutation set, α-synuclein, overexpression suppresses toxicity of α-syn PMID:28131822
- ARP9: conditional, systematic mutation set, permissive temperature (22°C) | Aβ42, increased resistance to the toxicity of Aβ42, a 42 AA aggregate prone proteolytic product of the hum PMID:32054832
- OPI1: null, systematic mutation set, A. fumigatus gliotoxin PMID:18212113; repressible, systematic mutation set, TDP-43; human RNA-binding protein that forms inclusions and aggregates in ALS disease models PMID:23104007
- SET3 (histone-binding protein SET3): null, systematic mutation set, TDP-43; human RNA-binding protein that forms inclusions and aggregates in ALS disease models PMID:23104007; null, systematic mutation set, Aβ42, increased resistance to the toxicity of Aβ42, a 42 AA aggregate prone proteolytic product of the hum PMID:32054832
- SLM3: conditional, systematic mutation set, permissive temperature (22°C) | Aβ42, increased resistance to the toxicity of Aβ42, a 42 AA aggregate prone proteolytic product of the hum PMID:32054832
- UNG1: null, systematic mutation set, Aβ42, increased resistance to the toxicity of Aβ42, a 42 AA aggregate prone proteolytic product of the hum PMID:32054832
- APL2: null, systematic mutation set, A. fumigatus gliotoxin PMID:18212113
- UFO1: repressible, systematic mutation set, TDP-43; human RNA-binding protein that forms inclusions and aggregates in ALS disease models PMID:23104007
- URK1: null, systematic mutation set, Aβ42, increased resistance to the toxicity of Aβ42, a 42 AA aggregate prone proteolytic product of the hum PMID:32054832
- PEP12: null, classical genetics, alpha-synuclein PMID:18634833; null, homozygous diploid, systematic mutation set, histatin 12-mer, a derivative of a human cationic antimicrob PMID:23208710
- RPS4A: null, systematic mutation set, Aβ42, increased resistance to the toxicity of Aβ42, a 42 AA aggregate prone proteolytic product of the hum PMID:32054832
- ETR1: repressible, systematic mutation set, TDP-43; human RNA-binding protein that forms inclusions and aggregates in ALS disease models PMID:23104007
- IPK1: conditional, systematic mutation set, permissive temperature (22°C) | Aβ42, increased resistance to the toxicity of Aβ42, a 42 AA aggregate prone proteolytic product of the hum PMID:32054832
- FLC1 (flavin adenine dinucleotide transporter): null, homozygous diploid, systematic mutation set, lactoferricin amino acids 1-11, a derivative of a human cati PMID:23208710
- SRP102: conditional, systematic mutation set, permissive temperature (22°C) | Aβ42, increased resistance to the toxicity of Aβ42, a 42 AA aggregate prone proteolytic product of the hum PMID:32054832
- MPS1: conditional, systematic mutation set, permissive temperature (22°C) | Aβ42, increased resistance to the toxicity of Aβ42, a 42 AA aggregate prone proteolytic product of the hum PMID:32054832
- CAB4: conditional, systematic mutation set, permissive temperature (22°C) | Aβ42, increased resistance to the toxicity of Aβ42, a 42 AA aggregate prone proteolytic product of the hum PMID:32054832
- AEP1: null, homozygous diploid, systematic mutation set, cathelicidin KR20, a derivative of a human cationic antimicr PMID:23208710
- SRB4: null, heterozygous diploid, systematic mutation set, lactoferricin amino acids 1-11, a derivative of a human cati PMID:23208710
- YPL205C: null, systematic mutation set, Aβ42, increased resistance to the toxicity of Aβ42, a 42 AA aggregate prone proteolytic product of the hum PMID:32054832
- CDC53: conditional, systematic mutation set, permissive temperature (22°C) | Aβ42, increased resistance to the toxicity of Aβ42, a 42 AA aggregate prone proteolytic product of the hum PMID:32054832
- DBF4: conditional, systematic mutation set, permissive temperature (22°C) | Aβ42, increased resistance to the toxicity of Aβ42, a 42 AA aggregate prone proteolytic product of the hum PMID:32054832
- NDI1: null, classical genetics, resistance to human 43-kDa TAR DNA binding protein (TDP-43) implicated in amyotrophic lateral sclero PMID:21471218
- TRM11: overexpression, classical genetics, K. lactis zymocin; 55% (v/v) PMID:18657261
- SIT4: null, homozygous diploid, systematic mutation set, K. lactis zymocin; killer eclipse assay; full resistance PMID:18755837; null, classical genetics, increased resistance to a crude zymocin preparation from K. lactis that results from non-cleavage of PMID:29997346
- COA6: null, systematic mutation set, Htt103Q PMID:15806102
- LEO1: conditional, systematic mutation set, permissive temperature (22°C) | Aβ42, increased resistance to the toxicity of Aβ42, a 42 AA aggregate prone proteolytic product of the hum PMID:32054832; null, systematic mutation set, Aβ42, increased resistance to the toxicity of Aβ42, a 42 AA aggregate prone proteolytic product of the hum PMID:32054832
- GMH1: overexpression, systematic mutation set, α-synuclein, overexpression suppresses toxicity of α-syn PMID:28131822
- NST1: conditional, systematic mutation set, permissive temperature (22°C) | Aβ42, increased resistance to the toxicity of Aβ42, a 42 AA aggregate prone proteolytic product of the hum PMID:32054832
- RPB3: conditional, systematic mutation set, permissive temperature (22°C) | Aβ42, increased resistance to the toxicity of Aβ42, a 42 AA aggregate prone proteolytic product of the hum PMID:32054832
- MOB1: conditional, systematic mutation set, permissive temperature (22°C) | Aβ42, increased resistance to the toxicity of Aβ42, a 42 AA aggregate prone proteolytic product of the hum PMID:32054832
- CLB2: null, classical genetics, 103Q; expansion of the huntington polyQ domain PMID:19066445
- STN1: conditional, systematic mutation set, permissive temperature (22°C) | Aβ42, increased resistance to the toxicity of Aβ42, a 42 AA aggregate prone proteolytic product of the hum PMID:32054832
- PBR1: conditional, systematic mutation set, permissive temperature (22°C) | Aβ42, increased resistance to the toxicity of Aβ42, a 42 AA aggregate prone proteolytic product of the hum PMID:32054832
- BUD19: null, homozygous diploid, systematic mutation set, K. lactis zymocin; killer eclipse assay; partial resistance PMID:18755837
- SRB5: repressible, systematic mutation set, TDP-43; human RNA-binding protein that forms inclusions and aggregates in ALS disease models PMID:23104007
- DOM34: null, systematic mutation set, TDP-43; human RNA-binding protein that forms inclusions and aggregates in ALS disease models PMID:23104007; conditional, systematic mutation set, permissive temperature (22°C) | Aβ42, increased resistance to the toxicity of Aβ42, a 42 AA aggregate prone proteolytic product of the hum PMID:32054832
- PKC1: conditional, systematic mutation set, permissive temperature (22°C) | Aβ42, increased resistance to the toxicity of Aβ42, a 42 AA aggregate prone proteolytic product of the hum PMID:32054832
- SFP1: repressible, systematic mutation set, TDP-43; human RNA-binding protein that forms inclusions and aggregates in ALS disease models PMID:23104007
- INM2: null, systematic mutation set, Htt103Q PMID:15806102
- NOT3: null, homozygous diploid, systematic mutation set, cathelicidin KR20, a derivative of a human cationic antimicr PMID:23208710; null, homozygous diploid, systematic mutation set, histatin 12-mer, a derivative of a human cationic antimicrob PMID:23208710
- MRPL7 (mitochondrial 54S ribosomal protein uL5m MRPL7): repressible, systematic mutation set, TDP-43; human RNA-binding protein that forms inclusions and aggregates in ALS disease models PMID:23104007
- SEC59: conditional, systematic mutation set, permissive temperature (22°C) | Aβ42, increased resistance to the toxicity of Aβ42, a 42 AA aggregate prone proteolytic product of the hum PMID:32054832
- PRM4: null, homozygous diploid, systematic mutation set, lactoferricin amino acids 1-11, a derivative of a human cati PMID:23208710
- RPS8A: null, homozygous diploid, systematic mutation set, cathelicidin KR20, a derivative of a human cationic antimicr PMID:23208710; null, homozygous diploid, systematic mutation set, lactoferricin amino acids 1-11, a derivative of a human cati PMID:23208710
- SAK1 (serine/threonine protein kinase SAK1): null, systematic mutation set, Aβ42, increased resistance to the toxicity of Aβ42, a 42 AA aggregate prone proteolytic product of the hum PMID:32054832
- YOL160W (uncharacterized protein): null, systematic mutation set, Aβ42, increased resistance to the toxicity of Aβ42, a 42 AA aggregate prone proteolytic product of the hum PMID:32054832
- LEU4: repressible, systematic mutation set, TDP-43; human RNA-binding protein that forms inclusions and aggregates in ALS disease models PMID:23104007
- PEP7: null, homozygous diploid, systematic mutation set, histatin 12-mer, a derivative of a human cationic antimicrob PMID:23208710
- CKI1 (bifunctional choline kinase/ethanolamine kinase CKI1): null, systematic mutation set, Aβ42, increased resistance to the toxicity of Aβ42, a 42 AA aggregate prone proteolytic product of the hum PMID:32054832
- SDD1: null, systematic mutation set, Aβ42, increased resistance to the toxicity of Aβ42, a 42 AA aggregate prone proteolytic product of the hum PMID:32054832
- MIF2: conditional, systematic mutation set, permissive temperature (22°C) | Aβ42, increased resistance to the toxicity of Aβ42, a 42 AA aggregate prone proteolytic product of the hum PMID:32054832
- CCC1 (Ccc1p): overexpression, systematic mutation set, α-synuclein, overexpression suppresses toxicity of α-syn PMID:28131822
- SYM1: null, systematic mutation set, Aβ42, increased resistance to the toxicity of Aβ42, a 42 AA aggregate prone proteolytic product of the hum PMID:32054832
- ARG3: null, classical genetics, PAF26, de novo-designed antimicrobial hexapeptide; 64 uM PMID:21078184
- AIM21: null, systematic mutation set, Htt103Q PMID:15806102
- YAP1801: null, classical genetics, angiogenin, null mutant attenuates toxicity associated with formation of human ANG protein aggregates upon overe PMID:28596290; null, classical genetics, optineurin, null mutant attenuates toxicity associated with formation of human OPTN protein aggregates upon over PMID:28596290
- USE1: conditional, systematic mutation set, permissive temperature (22°C) | Aβ42, increased resistance to the toxicity of Aβ42, a 42 AA aggregate prone proteolytic product of the hum PMID:32054832
- ISR1: overexpression, classical genetics, K. lactis zymocin PMID:17367514
- RLM1: null, classical genetics, PAF26, de novo-designed antimicrobial hexapeptide; 64 uM PMID:21078184; overexpression, systematic mutation set, α-synuclein, overexpression suppresses toxicity of α-syn PMID:28131822
- TRF5: null, systematic mutation set, Aβ42, increased resistance to the toxicity of Aβ42, a 42 AA aggregate prone proteolytic product of the hum PMID:32054832
- YCR022C: null, systematic mutation set, Aβ42, increased resistance to the toxicity of Aβ42, a 42 AA aggregate prone proteolytic product of the hum PMID:32054832
- CCS1: null, classical genetics, increased resistance to treatment with the 1 µM of the antifungal plant defensin Ppdef1 PMID:38248963
- ORC2: conditional, systematic mutation set, permissive temperature (22°C) | Aβ42, increased resistance to the toxicity of Aβ42, a 42 AA aggregate prone proteolytic product of the hum PMID:32054832
- BXI1: null, classical genetics, TDP-43; human RNA-binding protein that forms inclusions and aggregates in ALS disease models PMID:33647321
- RCO1: conditional, systematic mutation set, permissive temperature (22°C) | Aβ42, increased resistance to the toxicity of Aβ42, a 42 AA aggregate prone proteolytic product of the hum PMID:32054832; null, systematic mutation set, Aβ42, increased resistance to the toxicity of Aβ42, a 42 AA aggregate prone proteolytic product of the hum PMID:32054832
- RPL34B: null, homozygous diploid, systematic mutation set, MUC7 12-mer, a derivative of a human cationic antimicrobial  PMID:23208710; null, homozygous diploid, systematic mutation set, lactoferricin amino acids 1-11, a derivative of a human cati PMID:23208710
